Organism: Homo sapiens
Source: Enrichr library PFOCR Pathways 2023
Set type: genes read from a pathway figure of a published paper
Resource: https://pfocr.wikipathways.org/

Genes (62):
ORC2, CDC25A, STAG1, GSK3B, ORC1, MYC, ATF6, E2F1, SVIP, RAD21, BCL2, CDK7, DBF4, BUB3, SMAD4, SMAD2, EIF2A, MCM5, TRAF2, SMAD3, E2F4, SEL1L, MCM2, UFD1, STAG2,
CDK6, ORC6, CASP12, ATF4, CDC7, CDK1, ORC5, RBX1, MCM7, OS9, BUB1, ORC4, PCNA, MYT1, BAX, RBX1-PS, CDK2, APC, CDC6, CDH1, SMC3, SKP2, WFS1, CDC20, ORC3,
CDK4, CUL1, SEC62, MCM3, PLK1, SEC63, ATR, MCM4, MDM2, CDC45, MCM6, ATM

Gene set: PMC7419519 F3
Study: PMC7419519
